Organism: Mus musculus
Source: MSigDB 2026.2.Mm, Mammalian Phenotype Ontology

Members (36):
- Ankrd31 (ankyrin repeat domain 31)
- Cd59b (CD59b antigen)
- Cpeb3 (cytoplasmic polyadenylation element binding protein 3)
- Csnk1g2 (casein kinase 1, gamma 2)
- Ct55 (cancer/testis antigen 55)
- Cyp17a1 (cytochrome P450, family 17, subfamily a, polypeptide 1)
- Cyp7b1 (cytochrome P450, family 7, subfamily b, polypeptide 1)
- Ezhip (EZH inhibitory protein)
- Fanca (Fanconi anemia, complementation group A)
- Foxo3 (forkhead box O3)
- Fshr (follicle stimulating hormone receptor)
- Fst (follistatin)
- Gclm (glutamate-cysteine ligase, modifier subunit)
- Il33 (interleukin 33)
- Kif18a (kinesin family member 18A)
- Kitl (kit ligand)
- Lhx8 (LIM homeobox protein 8)
- Magel2 (MAGE family member L2)
- Mcm9 (minichromosome maintenance 9 homologous recombination repair factor)
- Nfe2l2 (nuclear factor, erythroid derived 2, like 2)
- Nhlh2 (nescient helix loop helix 2)
- Nos3 (nitric oxide synthase 3, endothelial cell)
- Nxf2 (nuclear RNA export factor 2)
- Pcsk6 (proprotein convertase subtilisin/kexin type 6)
- Per1 (period circadian clock 1)
- Per2 (period circadian clock 2)
- Pfdn5 (prefoldin 5)
- Sftpc (surfactant associated protein C)
- Spidr (scaffolding protein involved in DNA repair)
- Spo11 (SPO11 initiator of meiotic double stranded breaks)
- Sycp2l (synaptonemal complex protein 2-like)
- Taf4b (TATA-box binding protein associated factor 4b)
- Tmco1 (transmembrane and coiled-coil domains 1)
- Top3b (topoisomerase (DNA) III beta)
- Vrk1 (vaccinia related kinase 1)
- Zfp296 (zinc finger protein 296)

Gene list: MP_EARLY_REPRODUCTIVE_SENESCENCE
loss of reproductive capacity occurring at an earlier than expected age
Exact source: MP:0008995
